Organism: Caenorhabditis elegans
Source: WormEnrichr library GO Biological Process AutoRIF
Set type: genes linked to the term through PubMed papers that mention both

Genes (17):
- deg-3 (Acetylcholine receptor subunit alpha-type deg-3)
- des-2 (Acetylcholine receptor DES-2-like protein;Acetylcholine receptor subunit alpha-type des-2)
- dkf-1 (Serine/threonine-protein kinase dkf-1)
- dop-3 (Dopamine receptor 3)
- ehs-1 (Eps15 (endocytosis protein) Homologous Sequence)
- fem-3 (Sex-determination protein fem-3)
- gar-2 (G-protein coupled receptors family 1 profile domain-containing protein;Muscarinic acetylcholine receptor gar-2)
- gbb-1 (G-protein coupled receptors family 3 profile domain-containing protein;Gamma-aminobutyric acid type B receptor subunit 1)
- gld-1 (Female germline-specific tumor suppressor gld-1)
- gld-2 (Poly(A) RNA polymerase gld-2;polynucleotide adenylyltransferase)
- gld-3 (Defective in germ line development protein 3)
- hsp-4 (Endoplasmic reticulum chaperone BiP homolog;Heat shock 70 kDa protein D)
- hsp-6 (Heat shock protein hsp-6)
- itsn-1 (Intersectin-1;SH3 domain-containing protein)
- unc-29 (Acetylcholine receptor subunit beta-type unc-29)
- unc-38 (Acetylcholine receptor subunit alpha-type unc-38)
- unc-63 (Acetylcholine receptor subunit alpha-type unc-63)

Gene list: positive regulation of neurotransmitter secretion (GO:0001956)
